CD4+ T cell, Blood
Mus musculus, CellMarker 2.0

Cell Ontology: CL:0000624
Papers: Spatial reconstruction of immune niches by combining photoactivatable reporters and scRNA-seq. Science (New York, N.Y.) 2017 (PMID 29217582) | The half-life of the bone-derived hormone osteocalcin is regulated through O-glycosylation in mice, but not in humans. eLife 2020 (PMID 33284103)
Tissue: Blood
Condition: normal

Marker genes (8):
- C1GALT1C1-: experiment (PMID 33284103)
- Cd4 (CD4 antigen): single-cell sequencing (PMID 29217582)
- HEK293: experiment (PMID 33284103)
- Igfbp4 (insulin-like growth factor binding protein 4): single-cell sequencing (PMID 29217582)
- Tcf7 (transcription factor 7, T cell specific): single-cell sequencing (PMID 29217582)
- Trbc2 (T cell receptor beta, constant 2): single-cell sequencing (PMID 29217582)
- UDP-Gal: experiment (PMID 33284103)
- UDP-GalNAc 4: experiment (PMID 33284103)
